Organism: Homo sapiens
Source: Enrichr library Orphanet Augmented 2021
Set type: genes associated with a disease
Resource: http://www.orphadata.org/

Genes (104):
- ABCA8 (ATP binding cassette subfamily A member 8)
- ADCY2 (adenylate cyclase 2)
- ADGRA1 (adhesion G protein-coupled receptor A1)
- AKAP6 (A-kinase anchoring protein 6)
- AMER2 (APC membrane recruitment protein 2)
- ANKS1B (ankyrin repeat and sterile alpha motif domain containing 1B)
- ASTN1 (astrotactin 1)
- ATP1A2 (ATPase Na+/K+ transporting subunit alpha 2)
- ATP1B2 (ATPase Na+/K+ transporting subunit beta 2)
- ATP2B3 (ATPase plasma membrane Ca2+ transporting 3)
- BEST1 (bestrophin 1)
- CADM2 (cell adhesion molecule 2)
- CADPS (calcium dependent secretion activator)
- CAMK2A (calcium/calmodulin dependent protein kinase II alpha)
- CDH20 (cadherin 20)
- CELF4 (CUGBP Elav-like family member 4)
- CNTN2 (contactin 2)
- CNTNAP4 (contactin associated protein family member 4)
- CPT1C (carnitine palmitoyltransferase 1C)
- CRB1 (crumbs cell polarity complex component 1)
- DACT3 (dishevelled binding antagonist of beta catenin 3)
- DCLK2 (doublecortin like kinase 2)
- DIPK1C (divergent protein kinase domain 1C)
- DPP6 (dipeptidyl peptidase like 6)
- EFR3B (EFR3 homolog B)
- ELAVL3 (ELAV like RNA binding protein 3)
- FAIM2 (Fas apoptotic inhibitory molecule 2)
- FAM107A (family with sequence similarity 107 member A)
- FMN2 (formin 2)
- FRRS1L (ferric chelate reductase 1 like)
- GABBR2 (gamma-aminobutyric acid type B receptor subunit 2)
- GALNT15 (polypeptide N-acetylgalactosaminyltransferase 15)
- GFAP (glial fibrillary acidic protein)
- GPM6A (glycoprotein M6A)
- GRIA1 (glutamate ionotropic receptor AMPA type subunit 1)
- GRIA2 (glutamate ionotropic receptor AMPA type subunit 2)
- GRIA3 (glutamate ionotropic receptor AMPA type subunit 3)
- GRIA4 (glutamate ionotropic receptor AMPA type subunit 4)
- GRM1 (glutamate metabotropic receptor 1)
- GRM3 (glutamate metabotropic receptor 3)
- HHATL (hedgehog acyltransferase like)
- HIF3A (hypoxia inducible factor 3 subunit alpha)
- INSYN1 (inhibitory synaptic factor 1)
- ISLR2 (immunoglobulin superfamily containing leucine rich repeat 2)
- KCNJ9 (potassium inwardly rectifying channel subfamily J member 9)
- LGI1 (leucine rich glioma inactivated 1)
- LRP1B (LDL receptor related protein 1B)
- LRRC4C (leucine rich repeat containing 4C)
- LRRTM2 (leucine rich repeat transmembrane neuronal 2)
- LSAMP (limbic system associated membrane protein)
- MAGI2 (membrane associated guanylate kinase, WW and PDZ domain containing 2)
- MAPT (microtubule associated protein tau)
- MFRP (membrane frizzled-related protein)
- MMD2 (monocyte to macrophage differentiation associated 2)
- MYT1L (myelin transcription factor 1 like)
- NALCN (sodium leak channel, non-selective)
- NEGR1 (neuronal growth regulator 1)
- NFASC (neurofascin)
- NOVA1 (NOVA alternative splicing regulator 1)
- NPAS3 (neuronal PAS domain protein 3)
- NRXN3 (neurexin 3)
- NSG2 (neuronal vesicle trafficking associated 2)
- NTRK3 (neurotrophic receptor tyrosine kinase 3)
- OPCML (opioid binding protein/cell adhesion molecule like)
- PDE1A (phosphodiesterase 1A)
- PKNOX2 (PBX/knotted 1 homeobox 2)
- PMP2 (peripheral myelin protein 2)
- PRKN (parkin RBR E3 ubiquitin protein ligase)
- PRSS56 (serine protease 56)
- RBFOX1 (RNA binding fox-1 homolog 1)
- RFTN2 (raftlin family member 2)
- RFX4 (regulatory factor X4)
- RGMA (repulsive guidance molecule BMP co-receptor a)
- RILPL1 (Rab interacting lysosomal protein like 1)
- RIMS1 (regulating synaptic membrane exocytosis 1)
- SCN1A (sodium voltage-gated channel alpha subunit 1)
- SCN2B (sodium voltage-gated channel beta subunit 2)
- SCN3B (sodium voltage-gated channel beta subunit 3)
- SCRG1 (stimulator of chondrogenesis 1)
- SEMA6D (semaphorin 6D)
- SEPTIN4 (septin 4)
- SGIP1 (SH3GL interacting endocytic adaptor 1)
- SLC1A2 (solute carrier family 1 member 2)
- SLC24A2 (solute carrier family 24 member 2)
- SLC39A12 (solute carrier family 39 member 12)
- SLC6A1 (solute carrier family 6 member 1)
- SLC7A14 (solute carrier family 7 member 14)
- SLCO1C1 (solute carrier organic anion transporter family member 1C1)
- SLITRK2 (SLIT and NTRK like family member 2)
- SNTG1 (syntrophin gamma 1)
- SRRM4 (serine/arginine repetitive matrix 4)
- STMN4 (stathmin 4)
- SVOP (SV2 related protein)
- SYNPR (synaptoporin)
- TMEM130 (transmembrane protein 130)
- TMEM35A (transmembrane protein 35A)
- TMEM98 (transmembrane protein 98)
- TNR (tenascin R)
- TRMT9B (tRNA methyltransferase 9B (putative))
- TRPM3 (transient receptor potential cation channel subfamily M member 3)
- TTLL7 (tubulin tyrosine ligase like 7)
- TTYH1 (tweety family member 1)
- ZNF385D (zinc finger protein 385D)
- ZNF536 (zinc finger protein 536)

Gene list: Nanophthalmos ORPHA:35612
